# cyclothiazide

Organism: Homo sapiens
Source: DrugCentral

Targets (5):
- GRIA1 (glutamate ionotropic receptor AMPA type subunit 1): pEC50 5.7; ion channel
- GRIA2 (glutamate ionotropic receptor AMPA type subunit 2): pEC50 5.65; ion channel
- GRIA3 (glutamate ionotropic receptor AMPA type subunit 3): allosteric modulator; pEC50 4.86; ion channel
- GRIA4 (glutamate ionotropic receptor AMPA type subunit 4): allosteric modulator; pEC50 5.41; ion channel
- SLC12A3 (solute carrier family 12 member 3): inhibitor; mechanism of action; transporter
